Organism: Homo sapiens
Source: ChEA3 tissue library, fibroblast
Content: genes co-expressed with the factor in samples of this tissue

Co-expressed genes (300):
SCG3, L1TD1, CRIPTO, CAMKV, CNMD, MYCN, USP44, CXADR, CRIP3, VASH2, SEPHS1, AASS, ZSCAN10, GABRB3, SINHCAF, ESRP1, TMEM125, EPCAM, GLDC, PHC1, IQGAP2, SLC7A3, LIN28A, MAL2, LRRN1,
KDF1, CD24, SYT6, FGFR2, JARID2, NMRK2, MAP7, SALL4, UGT3A2, FGF19, KCNQ2, LIN28B, PIM2, TRIM71, JPH1, AP1M2, CALB1, CLDN6, VRTN, F11R, TAFA4, SALL2, IGF2BP1, AIF1L, CHST4,
CCDC88C, PTPRZ1, SBK1, RBM47, SNRPN, CRABP1, NKAIN1, BEND4, CBX2, EPHA1, TUNAR, PROM1, CBLC, C13orf42, EPHX3, POLR3G, ANKRD18CP, ABHD12B, PSIP1, SORL1, PDZD4, GRID2, CDH1, SMPDL3B, VWDE,
ZFP42, KDR, HSD11B2, DNMT3B, SLC16A1, DENND1C, TRIM24, WNK2, PLEKHG4B, N4BP3, YBX2, DCAF12L1, TENT5B, RPL39L, LARGE2, FGFBP3, KCNK5, COBL, LCK, PHF21B, TC2N, CECR2, ADD2, HOOK1, ZNF204P,
NLGN4X, PRKCG, GPC4, NASP, CGNL1, GRIK5, CGN, FAM169A, PRSS8, PROKR2, SEMA6A, IGDCC3, TNFRSF8, ZDHHC22, TCF15, ZIC2, VANGL2, CDH3, LSR, SIT1, PRDM14, TSTD1, PALM3, CYP2S1, P2RY1,
APELA, LARP7, KIF21B, GCNT2, HHLA1, SYT3, NMU, TDRP, PROKR1, PCDH1, FHDC1, PTPN6, DSG2, UNC13A, SPINT1, PRKCQ, KLHL23, KLKB1, CLDN7, STRBP, ALPL, TUBB2B, RCOR2, TET1, RNF44,
FOXD3, HTR2C, CACNA1B, GAL3ST3, IGSF9, TTC9, TMEM151B, ADGRV1, SEMA4D, RIMS4, CACNG5, HCN4, NLN, IGSF21, PLA2G3, VN1R51P, RCC2, PRSS45P, ARID3B, SEMG1, IGSF9B, IL17RD, NKX1-2, GABRP, STK26,
RP5-862P8.2, LHFPL4, NUDT10, RAB11FIP4, PRR36, JADE1, KLHDC7A, ACVR2B, MBTD1, ZIC3, IGF2BP3, RBPMS2, FRAT2, COL26A1, FGFR4, HMGB3, CARD11, LRRK1, SCGB3A2, KIRREL2, FZD3, GH2, PREX2, MCRIP2P1, FNBP1L,
KCNG3, RESF1, UGP2, PALD1, WNK3, GALNT17, SET, SPTSSB, CRYGEP, KRTCAP3, PNMA3, ACTN3, MEX3A, SYT2, NXPH2, TJP3, IGLON5, CACNA2D2, RP11-547M24.1, PCDHA11, NECTIN1, ADRA2B, CCM2L, HAS3, CBS,
DSC2, NELL2, NSUN7, PRKX, EPB41L4B, RASL11B, MFSD6L, CUX2, ANO9, JPH3, LINGO1, AFDN, CHD7, SLC7A8, ENTREP1, COL9A3, PIF1, CYYR1, BNIP3P9, DUSP16, ADCY2, KIF26A, GPRIN2, PLCH1, SYT4,
HLA-DPB2, NANOG, HTR7, POU2F1, SLC16A9, PLP1, LY6L, TPTEP1, SPTBN2, MUC3A, KNOP1, ST6GAL1, RP11-255H23.2, SMARCC1, PCDHA12, PPP1R1A, TEX15, PODXL, ARHGAP4, LLGL2, CRYGFP, RP11-240B13.2, ST14, ESRP2, CELSR3,
GDPD2, PRSS50, MAT1A, MYO5C, DGKK, FRAS1, CRYBG2, FHIP1A, GPR19, LRRC61, UTF1, SOX13, CARMIL2, PAK1, PTPRD, SALL3, ARFGEF3, GPR139, LRATD2, GDF3, GRM4, GRIP1, JMJD1C, CNTNAP2, MDN1

Transcription factor: TERF1 (telomeric repeat binding factor 1)
